# Charcot-Marie-Tooth disease type 3

Organism: Danio rerio
Source: Alliance of Genome Resources disease annotations
Evidence codes: IEA electronic annotation

A Charcot-Marie-Tooth disease that is characterized by motor and sensory peripheral neuropathies caused by demyelination.

Associated genes (6):
- egr2a (early growth response 2a): implicated via orthology, IEA based on EGR2 (Hsa)
- pmp22a (peripheral myelin protein 22a): implicated via orthology, IEA based on PMP22 (Hsa), Pmp22 (Mmu)
- egr2b (early growth response 2b): implicated via orthology, IEA based on EGR2 (Hsa)
- mpz (myelin protein zero): implicated via orthology, IEA based on MPZ (Hsa), Mpz (Mmu)
- prx (periaxin): implicated via orthology, IEA based on PRX (Hsa)
- pmp22b (peripheral myelin protein 22b): implicated via orthology, IEA based on PMP22 (Hsa), Pmp22 (Mmu)

Identifier: DOID:0050540
Synonyms: CMT3; Dejerine Sottas disease; Dejerine-Sottas hypertrophic neuropathy; Dejerine Sottas neuropathy; Dejerine-Sottas neuropathy, autosomal dominant; Dejerine Sottas syndrome
Parent terms: is a autosomal dominant disease; is a autosomal recessive disease; is a Charcot-Marie-Tooth disease
